microRNA set: protein tyrosine kinase collagen receptor activity (GO:0038062)
Species: Homo sapiens
Database: miEAA, GO Annotations indirect mature

microRNAs (106):
- hsa-miR-548az-3p
- hsa-miR-650
- hsa-miR-618
- hsa-miR-6792-3p
- hsa-miR-519c-3p
- hsa-miR-372-3p
- hsa-miR-4732-3p
- hsa-miR-3612
- hsa-miR-1286
- hsa-miR-520b-3p
- hsa-miR-6847-5p
- hsa-miR-1910-3p
- hsa-miR-4513
- hsa-miR-6759-3p
- hsa-miR-3136-5p
- hsa-miR-6873-3p
- hsa-miR-548ar-3p
- hsa-miR-3119
- hsa-miR-199b-5p
- hsa-miR-4691-5p
- hsa-miR-129-2-3p
- hsa-miR-548a-3p
- hsa-miR-2053
- hsa-miR-21-5p
- hsa-miR-6756-3p
- hsa-miR-548f-3p
- hsa-miR-4510
- hsa-miR-6851-5p
- hsa-miR-302c-3p
- hsa-miR-4474-5p
- hsa-miR-6826-3p
- hsa-miR-6883-3p
- hsa-miR-6749-3p
- hsa-miR-302e
- hsa-miR-506-5p
- hsa-miR-5189-3p
- hsa-miR-6817-3p
- hsa-miR-3928-3p
- hsa-miR-3152-3p
- hsa-miR-302a-3p
- hsa-miR-520a-3p
- hsa-miR-548g-3p
- hsa-miR-3689d
- hsa-miR-4645-5p
- hsa-miR-302d-3p
- hsa-miR-6511a-5p
- hsa-miR-3663-3p
- hsa-miR-6127
- hsa-miR-302b-3p
- hsa-miR-4637
- hsa-miR-129-1-3p
- hsa-miR-302a-5p
- hsa-miR-4739
- hsa-miR-5582-3p
- hsa-miR-23b-5p
- hsa-miR-519b-3p
- hsa-miR-7976
- hsa-miR-4722-5p
- hsa-miR-645
- hsa-miR-8066
- hsa-miR-520e-3p
- hsa-miR-520c-3p
- hsa-miR-6130
- hsa-miR-199a-5p
- hsa-miR-4695-5p
- hsa-miR-6133
- hsa-miR-6857-3p
- hsa-miR-873-5p
- hsa-miR-4257
- hsa-miR-23a-5p
- hsa-miR-454-5p
- hsa-miR-6868-3p
- hsa-miR-633
- hsa-miR-4704-3p
- hsa-miR-1827
- hsa-miR-4650-5p
- hsa-miR-373-3p
- hsa-miR-1183
- hsa-miR-6859-5p
- hsa-miR-4756-5p
- hsa-miR-569
- hsa-miR-4687-5p
- hsa-miR-335-5p
- hsa-miR-3667-3p
- hsa-miR-3916
- hsa-miR-4439
- hsa-miR-4673
- hsa-miR-6129
- hsa-miR-7110-3p
- hsa-miR-6873-5p
- hsa-miR-3125
- hsa-miR-6734-3p
- hsa-miR-6855-3p
- hsa-miR-6501-3p
- hsa-let-7g-5p
- hsa-miR-520d-3p
- hsa-miR-1321
- hsa-miR-6799-5p
- hsa-miR-548e-3p
- hsa-miR-892c-5p
- hsa-miR-520f-5p
- hsa-miR-6779-3p
- hsa-miR-6895-3p
- hsa-miR-519a-3p
- hsa-miR-6871-3p
- hsa-miR-943
